Organism: Homo sapiens
Source: Enrichr library lncHUB lncRNA Co-Expression
Set type: genes whose expression correlates most with the named gene across public RNA-seq samples
Resource: https://amp.pharm.mssm.edu/lnchub/

Genes (100):
TAS2R3, OR1L4, ASH1L, DEFB130A, PHC3, UBN2, ANKRD36, SPIN2A, ALMS1, POLR2A, OR11H1, OR51I2, ASB14, OR14A2, SPDYE5, OR5P3, ZNF587B, SPDYE21, ATF7, SHPRH, OR52D1, SPDYE6, ABO, BAZ2B, PRRC2C,
ADAM20, ATXN7, OR11H12, KMT2C, ELK4, OR2D3, CDR1, LMLN, SPDYE2B, OR1L6, DIP2C-AS1, PRSS48, KMT2A, YLPM1, ETDC, TAS2R39, SPDYE2, INO80D, OR2A2, RGPD6, MBD5, GARIN6, NFAT5, GJA9, OCLM,
OR5P2, EP300, OR52B6, OR2AG1, LCOR, OR51M1, POTEM, USF3, GPR52, RC3H1, BDP1, HMBOX1, NME9, BIRC6, PLBD2, PRDM2, PBOV1, ANKRD17, SPDYE1, GATAD2B, TCF7L2, DEFB108B, GPR21, OR2D2, NFIA,
DSPP, TAS2R4, OR51C1, HELZ, ANKMY1, ATXN2, PLEKHS1, ZFHX3, TNRC6B, ZNF483, KCNRG, OR52H1, OR51B6, ZBTB20, OR2AG2, CHD2, C11orf65, ZNF782, SPATA31G1, SPDYE16, ANKRD36B, ARID2, KMT2E, POU5F2, OR51F2

Gene list: LARGE-IT1
